calcium ion transport (GO:0006816)
Homo sapiens, miEAA, GO Annotations indirect mature

microRNAs (598):
hsa-miR-6508-3p, hsa-miR-6499-3p, hsa-miR-520b-3p, hsa-miR-6506-5p, hsa-miR-4723-5p, hsa-miR-4796-3p, hsa-miR-6840-3p, hsa-miR-484, hsa-miR-873-5p, hsa-miR-367-5p, hsa-miR-3940-5p, hsa-miR-448, hsa-miR-4672, hsa-miR-6765-5p, hsa-miR-548ap-5p, hsa-miR-106a-5p, hsa-miR-302c-3p, hsa-miR-4462, hsa-miR-548ac, hsa-miR-5588-5p, hsa-miR-888-3p, hsa-miR-584-3p, hsa-miR-4472, hsa-miR-193b-3p, hsa-miR-4517,
hsa-miR-6760-5p, hsa-miR-4507, hsa-miR-3142, hsa-miR-6773-3p, hsa-miR-3120-5p, hsa-miR-548s, hsa-miR-1273h-5p, hsa-miR-431-5p, hsa-miR-1304-3p, hsa-miR-8082, hsa-miR-6795-3p, hsa-miR-4709-5p, hsa-miR-6753-5p, hsa-miR-15b-5p, hsa-miR-3173-3p, hsa-miR-34b-5p, hsa-miR-4525, hsa-miR-497-5p, hsa-miR-548i, hsa-miR-5010-5p, hsa-miR-3185, hsa-miR-6808-5p, hsa-miR-6513-3p, hsa-miR-92a-3p, hsa-miR-4524a-3p,
hsa-miR-3161, hsa-miR-4803, hsa-miR-2682-5p, hsa-miR-6089, hsa-miR-4731-5p, hsa-miR-615-3p, hsa-miR-548ah-5p, hsa-miR-7108-3p, hsa-miR-2277-3p, hsa-miR-7111-5p, hsa-miR-301a-3p, hsa-miR-500b-3p, hsa-miR-548z, hsa-miR-520e-3p, hsa-miR-378a-3p, hsa-miR-6514-3p, hsa-miR-6849-3p, hsa-miR-208b-5p, hsa-miR-3200-3p, hsa-miR-627-3p, hsa-miR-4270, hsa-miR-7109-3p, hsa-miR-30c-1-3p, hsa-miR-32-3p, hsa-miR-140-3p,
hsa-miR-8059, hsa-miR-526b-3p, hsa-miR-1226-3p, hsa-miR-4797-5p, hsa-miR-6090, hsa-miR-6832-3p, hsa-miR-4254, hsa-miR-6809-3p, hsa-miR-548h-3p, hsa-miR-1178-5p, hsa-miR-362-3p, hsa-miR-3609, hsa-miR-520a-3p, hsa-miR-578, hsa-miR-1237-3p, hsa-miR-514b-5p, hsa-miR-211-5p, hsa-miR-1291, hsa-miR-6771-3p, hsa-miR-3663-5p, hsa-miR-4436b-5p, hsa-miR-25-5p, hsa-miR-655-3p, hsa-miR-422a, hsa-miR-4665-5p,
hsa-miR-4423-5p, hsa-miR-6720-5p, hsa-miR-301b-3p, hsa-miR-4657, hsa-miR-383-5p, hsa-miR-938, hsa-miR-6882-3p, hsa-miR-196b-5p, hsa-miR-208a-5p, hsa-miR-6512-3p, hsa-miR-4452, hsa-miR-3163, hsa-miR-454-3p, hsa-miR-4471, hsa-miR-4313, hsa-miR-7159-3p, hsa-miR-4467, hsa-miR-335-5p, hsa-miR-548c-3p, hsa-miR-302a-3p, hsa-miR-3620-3p, hsa-miR-7151-3p, hsa-miR-3690, hsa-miR-626, hsa-miR-193b-5p,
hsa-miR-4789-3p, hsa-miR-324-3p, hsa-miR-1208, hsa-miR-302b-3p, hsa-miR-890, hsa-miR-920, hsa-miR-215-5p, hsa-miR-1245a, hsa-miR-4691-5p, hsa-miR-4743-3p, hsa-miR-20a-5p, hsa-miR-1245b-5p, hsa-miR-5193, hsa-miR-6827-5p, hsa-miR-367-3p, hsa-miR-513a-3p, hsa-miR-4733-5p, hsa-miR-95-5p, hsa-miR-4722-5p, hsa-miR-6132, hsa-miR-556-5p, hsa-miR-6731-5p, hsa-miR-25-3p, hsa-miR-527, hsa-miR-548c-5p,
hsa-miR-3973, hsa-miR-4499, hsa-miR-214-3p, hsa-miR-6833-3p, hsa-miR-103a-3p, hsa-miR-548t-5p, hsa-miR-378c, hsa-miR-6886-3p, hsa-miR-4252, hsa-miR-203a-3p, hsa-miR-6758-5p, hsa-miR-3672, hsa-miR-8085, hsa-miR-204-5p, hsa-miR-192-5p, hsa-miR-1207-5p, hsa-miR-590-3p, hsa-miR-4685-3p, hsa-miR-106b-5p, hsa-miR-1303, hsa-miR-599, hsa-miR-603, hsa-miR-4791, hsa-miR-6746-5p, hsa-miR-4731-3p,
hsa-miR-125a-5p, hsa-miR-486-3p, hsa-miR-4494, hsa-miR-186-3p, hsa-miR-4659a-5p, hsa-miR-8065, hsa-miR-378h, hsa-miR-6797-5p, hsa-miR-6758-3p, hsa-miR-6825-5p, hsa-miR-3667-3p, hsa-miR-33b-5p, hsa-miR-4491, hsa-miR-6788-5p, hsa-miR-3124-3p, hsa-miR-5004-3p, hsa-miR-6131, hsa-miR-510-5p, hsa-miR-7113-3p, hsa-miR-518a-5p, hsa-miR-6779-5p, hsa-miR-6785-5p, hsa-miR-6883-5p, hsa-miR-324-5p, hsa-miR-505-5p,
hsa-miR-6853-5p, hsa-miR-526b-5p, hsa-miR-181d-3p, hsa-miR-6743-5p, hsa-miR-27a-3p, hsa-miR-935, hsa-miR-766-5p, hsa-miR-5681a, hsa-miR-1911-3p, hsa-miR-3938, hsa-miR-744-3p, hsa-miR-6878-5p, hsa-miR-3140-5p, hsa-miR-378f, hsa-miR-548n, hsa-miR-519d-3p, hsa-miR-34a-5p, hsa-miR-4644, hsa-miR-196b-3p, hsa-miR-1234-3p, hsa-miR-1279, hsa-miR-93-5p, hsa-miR-221-3p, hsa-miR-6894-3p, hsa-miR-5008-3p,
hsa-miR-616-5p, hsa-miR-1261, hsa-miR-3650, hsa-miR-363-3p, hsa-miR-429, hsa-miR-4468, hsa-miR-548o-5p, hsa-miR-92a-2-5p, hsa-miR-1915-3p, hsa-miR-6754-5p, hsa-miR-4680-3p, hsa-miR-584-5p, hsa-miR-4723-3p, hsa-miR-374b-5p, hsa-miR-548w, hsa-miR-6828-3p, hsa-miR-542-5p, hsa-miR-3689b-3p, hsa-miR-6879-3p, hsa-miR-6873-5p, hsa-miR-494-3p, hsa-miR-373-3p, hsa-miR-4768-3p, hsa-miR-30c-2-3p, hsa-miR-1-3p,
hsa-miR-6085, hsa-miR-6501-5p, hsa-miR-8068, hsa-miR-544a, hsa-miR-625-5p, hsa-miR-92b-3p, hsa-miR-371b-5p, hsa-miR-4652-3p, hsa-miR-4726-3p, hsa-miR-98-5p, hsa-miR-5590-5p, hsa-let-7c-5p, hsa-miR-652-3p, hsa-miR-3666, hsa-miR-6843-3p, hsa-miR-4735-5p, hsa-miR-1248, hsa-miR-3929, hsa-miR-6874-3p, hsa-miR-149-3p, hsa-miR-4446-5p, hsa-miR-3665, hsa-miR-5690, hsa-miR-4726-5p, hsa-miR-4478,
hsa-miR-6893-5p, hsa-miR-107, hsa-miR-4736, hsa-miR-520g-3p, hsa-miR-483-5p, hsa-miR-203b-3p, hsa-miR-548bb-5p, hsa-miR-3182, hsa-miR-6888-3p, hsa-miR-4295, hsa-miR-7847-3p, hsa-miR-4642, hsa-miR-500a-3p, hsa-miR-377-3p, hsa-miR-29b-3p, hsa-miR-6824-5p, hsa-miR-877-3p, hsa-miR-4697-3p, hsa-miR-548ab, hsa-miR-1275, hsa-miR-195-5p, hsa-miR-670-3p, hsa-miR-7-5p, hsa-miR-4635, hsa-miR-373-5p,
hsa-miR-6509-3p, hsa-miR-4290, hsa-miR-562, hsa-miR-6774-5p, hsa-miR-548as-5p, hsa-miR-4433a-3p, hsa-miR-4640-5p, hsa-miR-5591-5p, hsa-miR-6836-5p, hsa-miR-4284, hsa-miR-4470, hsa-miR-8079, hsa-miR-4653-3p, hsa-miR-6845-3p, hsa-miR-4514, hsa-miR-4786-3p, hsa-miR-302e, hsa-miR-24-3p, hsa-miR-548au-5p, hsa-miR-6766-3p, hsa-miR-6730-3p, hsa-miR-4277, hsa-miR-4671-3p, hsa-miR-6820-5p, hsa-miR-194-5p,
hsa-miR-485-5p, hsa-miR-6895-3p, hsa-miR-4755-3p, hsa-miR-1251-3p, hsa-miR-8084, hsa-miR-548am-5p, hsa-miR-4763-3p, hsa-miR-4469, hsa-miR-155-5p, hsa-miR-4755-5p, hsa-miR-3201, hsa-miR-6133, hsa-miR-5585-3p, hsa-miR-6791-5p, hsa-miR-34b-3p, hsa-miR-6873-3p, hsa-miR-6130, hsa-miR-6780a-5p, hsa-miR-3941, hsa-miR-6867-3p, hsa-miR-4300, hsa-miR-15a-5p, hsa-miR-623, hsa-miR-548d-5p, hsa-miR-548az-5p,
hsa-miR-6790-3p, hsa-miR-412-3p, hsa-miR-423-3p, hsa-miR-6891-5p, hsa-miR-9-5p, hsa-miR-4801, hsa-miR-1272, hsa-miR-8485, hsa-miR-4716-5p, hsa-miR-4756-5p, hsa-miR-302a-5p, hsa-miR-6856-5p, hsa-miR-19a-3p, hsa-miR-548j-5p, hsa-miR-372-5p, hsa-miR-143-5p, hsa-miR-20b-5p, hsa-miR-504-5p, hsa-miR-520d-3p, hsa-miR-520h, hsa-miR-320a-3p, hsa-miR-6889-3p, hsa-miR-5008-5p, hsa-miR-2115-3p, hsa-miR-185-5p,
hsa-miR-3682-3p, hsa-miR-6870-5p, hsa-miR-1304-5p, hsa-miR-1321, hsa-miR-449a, hsa-miR-424-5p, hsa-miR-378e, hsa-miR-4258, hsa-miR-6868-3p, hsa-miR-5000-5p, hsa-miR-30a-5p, hsa-miR-371a-5p, hsa-miR-216a-3p, hsa-miR-940, hsa-miR-451a, hsa-miR-148b-5p, hsa-miR-3689c, hsa-miR-520c-3p, hsa-miR-27b-3p, hsa-miR-19b-3p, hsa-miR-33a-5p, hsa-miR-3914, hsa-miR-6775-3p, hsa-miR-640, hsa-miR-5698,
hsa-miR-136-5p, hsa-miR-18a-3p, hsa-miR-6722-3p, hsa-miR-4292, hsa-miR-200b-3p, hsa-miR-449c-5p, hsa-miR-3183, hsa-miR-645, hsa-let-7a-2-3p, hsa-miR-6771-5p, hsa-miR-7158-3p, hsa-miR-7157-3p, hsa-miR-510-3p, hsa-miR-23a-3p, hsa-miR-199a-5p, hsa-miR-1260b, hsa-miR-512-3p, hsa-miR-302d-3p, hsa-miR-4441, hsa-miR-1827, hsa-miR-6890-3p, hsa-miR-4688, hsa-miR-5580-3p, hsa-miR-2053, hsa-miR-372-3p,
hsa-miR-1292-5p, hsa-miR-1290, hsa-miR-4649-3p, hsa-miR-6839-3p, hsa-miR-6884-5p, hsa-miR-340-5p, hsa-miR-6832-5p, hsa-miR-6721-5p, hsa-miR-130a-3p, hsa-miR-6800-3p, hsa-miR-559, hsa-miR-4701-5p, hsa-miR-520f-3p, hsa-miR-92b-5p, hsa-miR-34c-5p, hsa-miR-4772-3p, hsa-miR-548ad-5p, hsa-miR-130b-3p, hsa-miR-3615, hsa-miR-580-5p, hsa-miR-4739, hsa-miR-6876-3p, hsa-miR-548a-5p, hsa-miR-5006-3p, hsa-miR-4279,
hsa-miR-4311, hsa-miR-512-5p, hsa-miR-4435, hsa-miR-4482-3p, hsa-miR-4278, hsa-miR-4534, hsa-miR-216b-3p, hsa-miR-765, hsa-miR-548ar-5p, hsa-miR-375-3p, hsa-miR-93-3p, hsa-miR-660-3p, hsa-miR-6848-3p, hsa-miR-5192, hsa-miR-181a-2-3p, hsa-miR-4695-5p, hsa-miR-7110-3p, hsa-miR-5589-5p, hsa-miR-4673, hsa-miR-5586-3p, hsa-miR-548h-5p, hsa-miR-6813-5p, hsa-miR-4776-3p, hsa-miR-6504-3p, hsa-miR-4463,
hsa-miR-127-5p, hsa-miR-4787-5p, hsa-miR-3140-3p, hsa-miR-548ay-5p, hsa-miR-635, hsa-miR-338-5p, hsa-miR-5089-5p, hsa-miR-589-3p, hsa-miR-1249-5p, hsa-miR-6760-3p, hsa-miR-548y, hsa-miR-374c-5p, hsa-miR-1913, hsa-miR-4328, hsa-miR-124-3p, hsa-miR-6864-3p, hsa-miR-21-5p, hsa-miR-3689a-3p, hsa-miR-6807-5p, hsa-miR-3614-5p, hsa-miR-6844, hsa-miR-3681-3p, hsa-miR-6165, hsa-miR-3692-5p, hsa-miR-329-3p,
hsa-miR-3192-5p, hsa-miR-6764-5p, hsa-miR-6071, hsa-miR-3926, hsa-miR-548bb-3p, hsa-miR-6740-5p, hsa-miR-548ae-5p, hsa-miR-128-3p, hsa-miR-619-5p, hsa-miR-7107-5p, hsa-miR-34c-3p, hsa-miR-4728-5p, hsa-miR-10a-5p, hsa-miR-197-3p, hsa-miR-8055, hsa-miR-26b-5p, hsa-miR-23a-5p, hsa-miR-588, hsa-miR-3664-3p, hsa-miR-223-3p, hsa-miR-4720-5p, hsa-miR-6740-3p, hsa-miR-1909-3p, hsa-miR-2114-3p, hsa-miR-6887-3p,
hsa-miR-887-5p, hsa-miR-6770-3p, hsa-miR-100-3p, hsa-miR-378b, hsa-miR-4704-3p, hsa-miR-23b-5p, hsa-miR-6500-3p, hsa-miR-4306, hsa-miR-466, hsa-miR-200c-3p, hsa-miR-4643, hsa-miR-3187-3p, hsa-miR-4692, hsa-miR-30b-3p, hsa-miR-1238-3p, hsa-miR-6129, hsa-miR-548ak, hsa-let-7g-3p, hsa-miR-183-5p, hsa-miR-548au-3p, hsa-miR-3606-3p, hsa-miR-576-3p, hsa-miR-4665-3p, hsa-miR-6749-3p, hsa-miR-378d,
hsa-miR-6814-5p, hsa-miR-3924, hsa-miR-32-5p, hsa-miR-224-5p, hsa-miR-4799-3p, hsa-miR-17-5p, hsa-miR-1288-5p, hsa-miR-548b-5p, hsa-miR-378a-5p, hsa-miR-7160-5p, hsa-miR-6817-3p, hsa-miR-4659b-5p, hsa-miR-5684, hsa-miR-6515-3p, hsa-miR-6789-5p, hsa-let-7b-5p, hsa-miR-125a-3p, hsa-miR-3159, hsa-miR-6769b-3p, hsa-let-7d-5p, hsa-miR-6777-3p, hsa-miR-378i, hsa-miR-146a-5p, hsa-miR-513c-3p, hsa-miR-665,
hsa-miR-4775, hsa-miR-6726-5p, hsa-miR-4510, hsa-miR-29b-2-5p, hsa-miR-16-5p, hsa-miR-548aq-5p, hsa-miR-3679-3p, hsa-miR-31-5p, hsa-miR-6821-3p, hsa-miR-6069, hsa-miR-4287, hsa-miR-4438, hsa-miR-4645-5p, hsa-miR-129-5p, hsa-miR-5100, hsa-miR-548d-3p, hsa-miR-6127, hsa-miR-6792-3p, hsa-miR-6737-3p, hsa-miR-4447, hsa-miR-6826-3p, hsa-miR-4768-5p, hsa-miR-196a-5p
